cardiac right ventricle formation
Macaca mulatta, Gene Ontology annotations

The developmental process pertaining to the initial formation of a right cardiac ventricle from unspecified parts.

Identifier: GO:0003219
Parent terms: is a cardiac ventricle formation; part of cardiac right ventricle morphogenesis
Aspect: biological process
Evidence codes: IEA electronic annotation

Genes annotated directly (2):
- HAND1 (heart and neural crest derivatives expressed 1): involved in, IEA
- HAND2 (heart and neural crest derivatives expressed 2): involved in, IEA
